PD169100
Homo sapiens, Probes & Drugs

Targets (4):
- F2 (coagulation factor II, thrombin): biochemical pActivity 5.39
- PRSS1 (serine protease 1): biochemical pActivity 8.87
- PRSS2 (serine protease 2): biochemical pActivity 8.87
- PRSS3 (serine protease 3): biochemical pActivity 8.87
